# proton-transporting v-type atpase, v1 domain

Organism: Homo sapiens
Source: Harmonizome dataset COMPARTMENTS Curated Protein Localization Evidence Scores
Set type: cellular component
Association: protein-cellular component associations by integrating evidence from manual literature curation
Measurement: association by literature curation

A protein complex that forms part of a proton-transporting V-type ATPase and catalyzes ATP hydrolysis. The V1 complex consists of: (1) a globular headpiece with three alternating copies of subunits A and B that form a ring, (2) a central rotational stalk composed of single copies of subunits D and F, and (3) a peripheral stalk made of subunits C, E, G and H. Subunits A and B mediate the hydrolysis of ATP at three reaction sites associated with subunit A. (Gene Ontology, GO_0033180)

Genes (9):
ATP6V1H, ATP6V1C2, ATP6V1C1, ATP6V1F, ATP6V1A, ATP6V1B1, ATP6V1B2, ATP6AP1, ATP6AP1L
